ABpla
Caenorhabditis elegans, Alliance of Genome Resources curated wild-type expression

embryonic cell

Identifier: WBbt:0006341
Parent terms: is a embryonic cell

Genes expressed here (20):
- sun-1 (Sun domain-containing protein 1): (Nematoda Life Stage, immunohistochemistry) PMID:15100407
- nhr-2 (Nuclear hormone receptor family member nhr-2): (Nematoda Life Stage, immunohistochemistry) PMID:9133437
- glp-1 (glp-1/Notch intracellular domain): (Nematoda Life Stage, immunohistochemistry) PMID:8168128
- hlh-29 (BHLH domain-containing protein): (Nematoda Life Stage, in situ reporter) PMID:15935776
- hlh-25 (Helix-loop-helix protein 25): (Nematoda Life Stage, in situ reporter) PMID:15935776
- ref-1 (Regulator of fusion ref-1): (Nematoda Life Stage, in situ reporter) PMID:15935776
- mes-3 (Polycomb protein mes-3): (Nematoda Life Stage, immunohistochemistry) PMID:11729149
- wee-1.1 (Membrane-associated tyrosine- and threonine-specific cdc2-inhibitory kinase wee-1.1): (Nematoda Life Stage, in situ reporter) PMID:25181289; (Nematoda Life Stage, RNA in situ) PMID:10209262
- sdz-33 (F-box associated domain-containing protein sdz-33): (Nematoda Life Stage, in situ reporter) PMID:15581881
- scc-1 (Sister chromatid cohesion protein 1): (Nematoda Life Stage, immunohistochemistry) PMID:12808038
- ten-1 (EGF-like domain-containing protein;Teneurin-1;Tox-GHH domain-containing protein): (Nematoda Life Stage, in situ reporter) PMID:15936327
- hlh-26 (Helix-loop-helix protein 26): (Nematoda Life Stage, in situ reporter) PMID:15935776
- plp-1 (Transcriptional activator plp-1): (Nematoda Life Stage, immunohistochemistry) PMID:19084000
- inx-3 (Innexin-3): (Nematoda Life Stage, immunohistochemistry) PMID:12679112
- sdz-4 (F-box domain-containing protein): (Nematoda Life Stage, in situ reporter) PMID:15581881
- ceh-13 (Homeobox protein ceh-13): (Nematoda Life Stage, in situ reporter) PMID:11820809
- hlh-27 (BHLH domain-containing protein): (Nematoda Life Stage, in situ reporter) PMID:15935776
- sdz-36 (SKN-1 Dependent Zygotic transcript): (Nematoda Life Stage, in situ reporter) PMID:15581881
- mom-2 (Protein mom-2): (14-cell embryo Ce, RNA in situ) PMID:28049659
- mrg-1 (Mortality factor related protein 1): (Nematoda Life Stage, immunohistochemistry) PMID:17215300
